Gene list: TPM1
Species: Homo sapiens
Database: Enrichr library huMAP
Set type: proteins that physically interact with the named protein or belong to its complex
Resource: http://proteincomplexes.org/

Genes (12):
KLHL21, TPM4, TPM3, MYO1B, DLG5, MYH6, CNTLN, TPM2, ACTN2, MYH8, TNNI1, MPRIP
